# PRDX2

Organism: Homo sapiens
Source: Harmonizome dataset MSigDB Cancer Gene Co-expression Modules
Set type: co-expressed gene
Association: gene-gene associations by co-expression of genes across collections of microarray samples
Measurement: gene expression by microarray or RNA-seq

peroxiredoxin 2. This gene encodes a member of the peroxiredoxin family of antioxidant enzymes, which reduce hydrogen peroxide and alkyl hydroperoxides. The encoded protein plays an antioxidant protective role in cells, and it may contribute to the antiviral activity of CD8(+) T-cells. The crystal structure of this protein has been resolved to 2.7 angstroms. This protein prevents hemolytic anemia from oxidative stress by stabilizing hemoglobin, thus making this gene a therapeutic target for patients with hemolytic anemia. This protein may have a proliferative effect and play a role in cancer development or progression. Related pseudogenes have been identified on chromosomes 5, 6, 10 and 13. [provided by RefSeq, Mar 2013] (NCBI Entrez Gene Database, 7001)

Genes (31):
- HBD (hemoglobin subunit delta)
- CTSE (cathepsin E)
- XK (X-linked Kx blood group antigen, Kell and VPS13A binding protein)
- BLVRB (biliverdin reductase B)
- ADD2 (adducin 2)
- GATA1 (GATA binding protein 1)
- PPOX (protoporphyrinogen oxidase)
- GCLM (glutamate-cysteine ligase modifier subunit)
- MINPP1 (multiple inositol-polyphosphate phosphatase 1)
- DCAF11 (DDB1 and CUL4 associated factor 11)
- RHAG (Rh associated glycoprotein)
- HBQ1 (hemoglobin subunit theta 1)
- HDGF (heparin binding growth factor)
- KLF1 (KLF transcription factor 1)
- AMMECR1 (AMMECR nuclear protein 1)
- HMBS (hydroxymethylbilane synthase)
- GLRX5 (glutaredoxin 5)
- KEL (Kell metallo-endopeptidase (Kell blood group))
- ALAD (aminolevulinate dehydratase)
- TAL1 (TAL bHLH transcription factor 1, erythroid differentiation factor)
- CA2 (carbonic anhydrase 2)
- HEBP1 (heme binding protein 1)
- AHSP (alpha hemoglobin stabilizing protein)
- GYPC (glycophorin C (Gerbich blood group))
- SPTB (spectrin beta, erythrocytic)
- CA1 (carbonic anhydrase 1)
- PRDX2 (peroxiredoxin 2)
- ANK1 (ankyrin 1)
- UROD (uroporphyrinogen decarboxylase)
- TFRC (transferrin receptor)
- UBAC1 (UBA domain containing 1)

Link: http://www.broadinstitute.org/gsea/msigdb/cards/GNF2_PRDX2
